Set: Abnormal Bile Duct Morphology MP:0002928
Species: Mus musculus
Database: Enrichr library MGI Mammalian Phenotype Level 4 2024
Set type: genes associated with a phenotype
Resource: http://www.informatics.jax.org/

Genes (22):
- Abcb4 (ATP-binding cassette, sub-family B member 4)
- Anks6 (ankyrin repeat and sterile alpha motif domain containing 6)
- Arl3 (ADP-ribosylation factor-like 3)
- Bicc1 (BicC family RNA binding protein 1)
- Cbx6 (chromobox 6)
- Celf4 (CUGBP, Elav-like family member 4)
- Cftr (CF transmembrane conductance regulator)
- Cys1 (cystin 1)
- Ehbp1l1 (EH domain binding protein 1-like 1)
- Hes1 (hes family bHLH transcription factor 1)
- Ift88 (intraflagellar transport 88)
- Jag1 (jagged 1)
- Map3k14 (mitogen-activated protein kinase kinase kinase 14)
- Mks1 (MKS transition zone complex subunit 1)
- Ncf1 (neutrophil cytosolic factor 1)
- Ndfip1 (Nedd4 family interacting protein 1)
- Pkhd1 (polycystic kidney and hepatic disease 1)
- Pkd1 (polycystin 1, transient receptor potential channel interacting)
- Psph (phosphoserine phosphatase)
- Relb (Relb proto-oncogene, NFKB subunit)
- Rtn4rl1 (reticulon 4 receptor-like 1)
- Tent5c (terminal nucleotidyltransferase 5C)
